# response to metal ion (GO:0010038)

Organism: Rattus norvegicus
Source: miEAA, GO Annotations indirect mature

microRNAs (7):
- rno-let-7d-5p
- rno-miR-181a-5p
- rno-miR-210-3p
- rno-miR-30a-5p
- rno-miR-30b-5p
- rno-miR-30c-5p
- rno-miR-34a-5p
